GO term: positive regulation of cell cycle process
Species: Drosophila melanogaster
Database: Gene Ontology annotations
Description: Any process that increases the rate, frequency or extent of a cellular process that is involved in the progression of biochemical and morphological phases and events that occur in a cell during successive cell replication or nuclear replication events.
Identifier: GO:0090068
Parent terms: is a regulation of cell cycle process; is a positive regulation of cell cycle
Regulates: positively regulates cell cycle process
Child terms with annotated genes: positive regulation of nuclear cell cycle DNA replication (2); positive regulation of centrosome duplication (1); positive regulation of cytokinesis (3); positive regulation of DNA endoreduplication (6); positive regulation of mitotic nuclear division (12); positive regulation of sister chromatid cohesion (1); positive regulation of centriole replication (2); positive regulation of mitotic centrosome separation (1); positive regulation of chromosome segregation (9); positive regulation of mitotic cell cycle spindle assembly checkpoint (1); positive regulation of cell cycle phase transition (28); positive regulation of meiotic DNA double-strand break formation (3); positive regulation of synaptonemal complex assembly (4); positive regulation of chromosome separation (16)
Aspect: biological process
Evidence codes: IMP mutant phenotype

Genes annotated directly (1):
- PolE2 (DNA polymerase epsilon subunit 2): involved in, IMP PMID:24224125

Further genes annotated to more specific terms (60):
barr, Mgtor, Cap-G, bru1, SkpA, Abi, Haspin, mir-10404-1, slmb, Fbxo42, Cdc23, armi, Rae1, ssp, Cap-D3, Cap-D2, otu, Moe, Cdc14, CycE, CG31612, stg, CG9135, Lis-1, CG15564,
vih, narya, Cap-H2, SMC2, dpn, lmgA, ci, Ntan1, APC7, mir-10404-2, Dhc64C, Invadolysin, SuUR, sgg, mir-10404-5, twe, Su(H), glu, vilya, Cdc16, mir-10404-3, Alms1a, fzr, Cul1, chif,
CycD, mir-10404-4, E2f1, ida, Myb, Gorab, Mms19, N, Wdr81, nenya
